Set: Type I interferon receptor complex
Species: Homo sapiens
Database: Enrichr library Jensen COMPARTMENTS
Set type: proteins located in a subcellular compartment
Resource: http://compartments.jensenlab.org/

Genes (34):
- AIM2 (absent in melanoma 2)
- AQP4 (aquaporin 4)
- ASPSCR1 (ASPSCR1 tether for SLC2A4, UBX domain containing)
- ATN1 (atrophin 1)
- CAMP (cathelicidin antimicrobial peptide)
- CD274 (CD274 molecule)
- CD33 (CD33 molecule)
- ERBB4 (erb-b2 receptor tyrosine kinase 4)
- FCGR2A (Fc gamma receptor IIa)
- GBA1 (glucosylceramidase beta 1)
- HLA-A (major histocompatibility complex, class I, A)
- IFNA1 (interferon alpha 1)
- IFNA2 (interferon alpha 2)
- IFNAR1 (interferon alpha and beta receptor subunit 1)
- IFNAR2 (interferon alpha and beta receptor subunit 2)
- IFNB1 (interferon beta 1)
- IL10RB (interleukin 10 receptor subunit beta)
- IRF3 (interferon regulatory factor 3)
- IRF5 (interferon regulatory factor 5)
- IRF9 (interferon regulatory factor 9)
- JAK1 (Janus kinase 1)
- MLANA (melan-A)
- MX1 (MX dynamin like GTPase 1)
- MX2 (MX dynamin like GTPase 2)
- MYCN (MYCN proto-oncogene, bHLH transcription factor)
- NGDN (neuroguidin)
- RBPJL (recombination signal binding protein for immunoglobulin kappa J region like)
- SIK1 (salt inducible kinase 1)
- STAT1 (signal transducer and activator of transcription 1)
- STAT2 (signal transducer and activator of transcription 2)
- STAT4 (signal transducer and activator of transcription 4)
- TLR3 (toll like receptor 3)
- TLR7 (toll like receptor 7)
- TYK2 (tyrosine kinase 2)
